PMC4496176-oncotarget-06-8687-s003.xls-prostate Up-Regulated-00020 Citrate Cycle TCA Cycle 27
Homo sapiens, Enrichr library Rummagene signatures

Study: PMC4496176
Set type: gene sets mined from supplementary tables of open-access papers
Resource: https://rummagene.com/

Labelled up (15):
- ALX4 (ALX homeobox 4)
- ESRRA (estrogen related receptor alpha)
- ETS2 (ETS proto-oncogene 2, transcription factor)
- FOXO3 (forkhead box O3)
- MAX (MYC associated transcriptional regulator X)
- MYOD1 (myogenic differentiation 1)
- PAX1 (paired box 1)
- POU1F1 (POU class 1 homeobox 1)
- POU3F2 (POU class 3 homeobox 2)
- REPIN1 (replication initiator 1)
- RUNX1 (RUNX family transcription factor 1)
- SMAD4 (SMAD family member 4)
- TAL1 (TAL bHLH transcription factor 1, erythroid differentiation factor)
- TBP (TATA-box binding protein)
- TCF4 (transcription factor 4)
